Organism: Homo sapiens
Source: DSigDB
Evidence: ChEMBL activity

Targets (1):
- ELANE (elastase, neutrophil expressed)

Compound: Sivelestat
